Set: PMC7668098-pnas.2011884117.sd12.xlsx-downregulated DE genes-Glu And GABA Rh-down-DE Genes
Species: Homo sapiens
Database: Enrichr library Rummagene signatures
Study: PMC7668098
Set type: gene sets mined from supplementary tables of open-access papers
Resource: https://rummagene.com/

Labelled down (454):
PRKRIP1, ADHFE1, HOMER3, FAM86B2, IQCH, STX2, CCNB1IP1, HMGCS1, ASAH2, NAAA, AMER3, CDC25B, MAPK12, POLR2J3, FAM110B, ZIC1, TMEM160, VEPH1, SERPINB6, STAT4, GOLT1B, CHGB, SERPING1, CAPN13, DNAH7,
ACAA1, CYB561, YWHAH, STEAP1, PKD1L1, TRIM54, SLC29A3, HSPA1L, WDR53, DTX3, ATP6V1E2, MXD3, APOL1, SRFBP1, SPIDR, MRNIP, CKAP2, RAD18, BET1, RPS15, RPAIN, C5, MTG1, DNASE1, SERP1,
DNAH10, JHY, SEMA5B, ATG12, SLIT2, GAS6, POMP, FICD, BRD3OS, EFCAB6, PARPBP, ANKRD16, CYP1A1, WDR31, ASS1, UPP1, ARHGAP18, ADI1, ZNG1E, UQCRQ, METTL24, CLSPN, RPL39, GUSB, IL17RC,
DRC9, DACH2, TMEM14B, SP140, MSMO1, NSL1, MCCC2, SLC5A12, NDUFS5, CRYAB, SPATC1L, PRCP, STPG1, STAT6, UBXN10, TAS2R31, FAM174A, PRKD2, LPXN, NUDT2, TAS2R36, APOL2, UCP3, NT5C, CDR2,
ARMC5, THUMPD1, NOS2, GDF10, GLT8D2, ZMAT2, ANKRD7, POLR2J2, RPL18, ZNG1F, RNF187, ZNF780B, LRRC3, ARHGAP19, VPS4A, CYP2E1, TMED9, COA5, EIF3C, CFAP161, STEAP1B, PRELID2, SAT1, FBXW5, GLIS1,
COMMD2, CIAO1, TMEM14EP, CMSS1, TAS2R50, SH3BGRL, MKKS, GPX4, TMEM234, TMIE, IQCN, RAB40B, ZNG1C, TMEM80, SLC27A2, COX15, PHYKPL, TSR3, HAS1, MRPL10, WDR73, TAS2R45, SCN11A, SIRT3, WIPI1,
PSMG2, ATF7, COX17, PICK1, MSANTD4, COL18A1, WBP2NL, CEACAM19, SMIM10, HMGB1, RGN, ANKRD45, MLH1, RAB40AL, CLHC1, CENPP, TAS2R30, ADAT1, AVEN, HCN2, DCK, ANXA7, ADGRA3, CILP, RPS25,
PARK7, SRRM3, POM121B, RPL28, UBE2L6, RABEPK, PDPN, DNAJC12, OTULINL, LSP1, SMPD4, HOOK2, TAS2R43, SEC22B, BCO2, POM121C, PTGES2, MYH3, GOLGA7B, PRDX1, BTD, DUS1L, MOSMO, RPAP2, NFYC,
CRELD2, SNRNP70, SMIM10L2B, VARS2, DDX19A, PET117, EIF3CL, SMIM10L2A, ACAD9, ADAM20, KCNJ9, AKR7A3, ASIC3, KNSTRN, RBM11, C2CD4C, MON1B, ING5, CRAT, MRPS23, TBCCD1, ZNG1B, COIL, MSL1, ELAVL3,
RFNG, PARP2, ZNG1A, CUZD1, TOGARAM2, MRPS30, EAF2, ZBBX, TRIOBP, PHPT1, CFAP44, BAG3, AKR7A2, MYH11, MATCAP1, IGF2BP3, CTSZ, MYBPC1, POM121, ZNF786, RABGGTA, INSIG1, CASQ1, ZC3H8, SULT1A4,
ABCG8, SOHLH1, TMEM14C, LIMA1, PAQR4, WARS1, WDR75, SLC12A8, ZNF780A, FAM86B1, TP53I13, DNAAF1, DZIP1L, KCTD19, ANKRD37, CASTOR3P, NIPSNAP3A, XKR8, S100A6, KCNQ4, PARP16, SORBS3, FZD6, RFX8, CHRNA4,
PTP4A3, CEND1, PAIP2, CALCOCO1, DHX34, NOX4, NTAQ1, ERBB2, PDE6B, PRLHR, MSTN, SLC35A3, POLE, ZNF280B, SYCP2L, PMVK, HMGB2, COL28A1, PARP3, ALS2CL, DNAH1, CHAF1A, CYTH1, RAB40A, FBXW12,
TBC1D13, MEOX2, NINL, APC2, GTPBP6, CCDC175, TMEM9, IMPG2, GAS2, TPM4, CCDC152, RAB8A, MYCN, ASAP3, UPK3B, RPL39L, REV3L, EEF2KMT, FADS6, ZNF880, CCDC14, TMEM74B, TAS2R33, CAP1, TMED2,
CRHR2, CKMT2, TGM1, CAP2, XRRA1, FBXO44, MMP15, IL16, PTPN18, QTRT1, DEPDC1, DDRGK1, SYF2, HSPB8, NLRP14, PIWIL4, PCNT, PLAAT5, PI15, SULT1A3, SUOX, KLF13, ZNF260, ENDOV, XKR9,
CRYGS, CROCC, MOB3A, NIPSNAP3B, ABCB8, GDF11, INCENP, MTBP, AKR7L, TMEM14DP, ANKLE1, AIFM2, OBSCN, PERP, SPATA20, LEPR, CCDC43, GRINA, TMEM182, TIMM10B, ECHDC2, QRICH2, BRICD5, YJEFN3, RNASE1,
TAS2R46, SLC7A5, WDR18, HARS1, EDNRA, HEATR4, DSE, ZDHHC18, HMGCLL1, STK36, CDHR1, ABRACL, TRPV1, RPS7, ASB8, HPS1, CASTOR2, JAK1, KXD1, POLR2J, ADAMTS7, LHPP, CMPK2, MKNK1, NUP42,
CD274, PRRX1, SBDS, KIF15, RECQL4, RASSF4, CEP128, USH2A, TMEM50B, DNAJC5G, HELB, TRO, UBE2I, SP140L, BDH1, REC8, EHHADH, DHX37, HEMK2, HCN3, ACOT12, VILL, SULT1A1, ARHGAP27, TM2D3,
NEB, NR1H3, LRRK1, IKBKE, CNKSR1, ATP5IF1, NRSN2, MCM3, SKOR1, EFHD2, PTGR1, TAS2R20, GATD1, ENOX2, COA7, SPAAR, SULT1A2, CEBPZOS, ZDHHC3, COL7A1, ARHGEF28, TAS2R19, FBXL12, FGF17, PISD,
GAA, PILRB, PDXK, SLC17A8
